# rho cell motility signaling pathway

Organism: Homo sapiens
Source: Harmonizome dataset Biocarta Pathways
Set type: pathway
Association: protein-pathway associations from curated pathways
Measurement: association by literature curation

Genes (32):
ARAP1, ARAP2, ARFGAP1, ARFGAP3, ARHGAP1, ARHGAP4, ARHGAP5, ARHGAP6, ARHGEF1, ARHGEF5, ASAP1, ASAP2, CACNA1A, CFL1, CHN1, DIAPH1, GSN, LIMK1, MYL2, MYLK, NCF2, PFN1, PIP5K1A, PIP5K1B, PPP1R12B,
RALBP1, RHOA, ROCK1, TLN1, TRIO, VAV1, VCL

Link: http://cgap.nci.nih.gov/Pathways/BioCarta/h_rhoPathway
